D-lactate dehydrogenase (NAD+) activity
Aspergillus nidulans FGSC A4, Gene Ontology annotations

Catalysis of the reaction: (R)-lactate + NAD+ = H+ + NADH + pyruvate.

Identifier: GO:0008720
Parent terms: is a D-lactate dehydrogenase activity; is a (2R)-2-hydroxyacid dehydrogenase (NAD+) activity
Aspect: molecular function
Evidence codes: IBA biological aspect of ancestor; IEA electronic annotation

Genes annotated directly (1):
- ANIA_00628 (2-hydroxyacid dehydrogenase): enables, IBA; IEA

Genes annotated directly: enables, IBA (5):
- ANIA_01642 (FAD-binding oxidoreductase)
- ANIA_04792 (uncharacterized protein)
- ANIA_07068 (FAD-binding oxidoreductase)
- ANIA_08317 (putative D-lactate dehydrogenase (cytochrome))
- ANIA_09066 (FAD-binding oxidoreductase)
